H3K27me3 Penis Foreskin Keratinocyte Primary Cells
Homo sapiens, Enrichr library Epigenomics Roadmap HM ChIP-seq

Set type: genes marked by a histone modification in a cell type, from ChIP-seq
Resource: http://www.roadmapepigenomics.org/

Genes (537):
ABCB4, ACCSL, ACTC1, ACTN2, ADAM19, ADAM23, ADAM30, ADAMTS16, ADAMTS18, ADAMTS20, ADARB2, ADCY2, ADCY5, ADCY8, ADD2, ADRA1A, AGTR1, AHSP, AK5, ALDH1A2, ALK, AMPH, ANO5, APBB1IP, APCS,
ARHGAP6, ARNT2, ASCL1, ASCL4, ASRGL1, ASTN2, B3GAT2, BAALC, BARHL2, BDNF, BEAN1, BEND4, BMP3, BMP6, BMP7, BOLL, BSN, C2CD4B, CA8, CACNA1A, CACNA1C, CACNB2, CACNB4, CADM2, CADM3,
CADPS, CADPS2, CALB1, CALCR, CASP14, CBLN4, CCDC149, CCDC169-SOHLH2, CCKBR, CCL18, CCL3, CCL3L1, CCL3L3, CCR2, CD70, CDH2, CDH6, CDH7, CDH8, CDO1, CDX2, CEACAM1, CEACAM5, CEACAM6, CEACAM7,
CERKL, CFTR, CHL1, CHN1, CHRM2, CLEC14A, CLIC6, CLVS2, CNR1, CNTNAP5, COCH, COL14A1, COL24A1, COL6A5, COLEC12, CPNE4, CPXM2, CR1, CR1L, CRABP1, CRH, CTLA4, CTNND2, CXCR4, CYP1B1,
CYP4X1, DAB1, DACT2, DBX2, DCHS2, DCLK3, DDX25, DGKI, DGKK, DKK2, DLG3, DLX4, DLX6, DMRT1, DMRTA2, DNASE1L2, DNER, DOCK2, DOK5, DOK6, DPP6, DPYS, DPYSL2, DRD2, DRD5,
EBF1, EBF2, EBF3, EDIL3, EGFL6, EGLN3, EGR4, ELAVL2, ELAVL4, ELMOD1, ELOVL2, EMILIN2, ENPP6, EOMES, EPHA5, ERG, ESRRG, ESX1, EYA4, FAM181B, FAM184B, FAM81A, FANK1, FBXO32, FBXO39,
FERD3L, FEZF2, FGF10, FGF20, FLT3, FMN2, FNDC1, FOXB1, FOXE1, FOXE3, FOXF2, FOXI2, FOXN4, FREM3, FRMD3, FRMD4A, FRMPD1, FSTL4, FUT9, FXYD6, FXYD6P3, GABRA2, GABRB3, GALNT13, GALNTL6,
GALR1, GAS7, GATA6, GCM2, GHSR, GJA3, GNA14, GNAO1, GPM6A, GPR12, GPR139, GPR158, GPR25, GPX6, GREM1, GRIA4, GRIK1, GRIN2A, GRIN2B, GRIN3A, GRM3, GRM5, GRM7, GSC, GSX2,
GUCY1A2, HAO2, HAPLN2, HBA1, HBA2, HCN1, HCRTR2, HELT, HEPACAM, HLF, HOXB6, HPSE2, HS3ST4, HS6ST3, HTR1A, HTR2C, HYDIN, IFNA1, IFNA10, IFNA13, IFNA14, IFNA16, IFNA17, IFNA2, IFNA21,
IFNA4, IFNA5, IFNA6, IFNA7, IFNA8, IKZF1, IL36G, INSM1, IRF8, IRX6, ITGA8, ITGA9, JAM3, JPH4, KCNA3, KCNA4, KCNAB1, KCNB2, KCNC2, KCNH7, KCNH8, KCNIP4, KCNJ10, KCNJ3, KCNK12,
KCNK5, KCNN2, KCNQ3, KCNV1, KCTD8, KDR, KIF1A, KIRREL3, KISS1R, KIT, KL, KLK1, KRT72, KRTDAP, LEMD1, LGR5, LHX1, LMO1, LMO3, LONRF2, LONRF3, LRAT, LRFN5, LRP2, LRRC3B,
LRRC52, LRRC55, LRRN1, LRRTM1, LSAMP, MAGEL2, MAN1C1, MAP6, MAPK4, MAPRE2, MASP1, MDGA2, MECOM, MEGF11, MEOX2, MIR1179, MIR122, MIR124-1, MIR137, MMP16, MMP23B, MOGAT1, MOS, MPPED2, MSC,
MUC13, MYO3A, MYOCD, MYRIP, NBEA, NCAM1, NDNF, NECAB1, NELL1, NETO1, NEUROG1, NGF, NHLH2, NKAIN2, NKAIN3, NKX2-2, NMBR, NPFFR2, NPHS2, NPY, NPY2R, NPY5R, NR2E1, NRCAM, NRG2,
NRG3, NRXN1, NTF3, NTN3, NXPH2, OCA2, ONECUT2, OR4D1, OTOP1, PAPOLB, PAQR9, PARM1, PATE3, PAX1, PAX4, PCDH10, PCDH17, PCDH20, PCDHAC1, PCDHGA11, PCDHGB6, PCP4L1, PCSK1, PDE10A, PDE1C,
PDE3A, PDE3B, PDE4B, PDE4DIP, PDE8B, PDGFRA, PDZD4, PDZRN3, PDZRN4, PENK, PGM5, PGR, PHOX2B, PIEZO2, PIK3AP1, PIP5K1B, PKD2L1, PLAC9, PLCXD3, PLEKHG1, PLXNC1, PNCK, PNMA2, PNMA3, PODXL2,
POU3F2, POU3F4, POU4F1, PPFIA2, PPM1E, PRDM6, PREX2, PRKAR2B, PRKCB, PRLHR, PRLR, PROK2, PROKR1, PRR16, PRR18, PRTG, PSG1, PSG3, PSG4, PSG6, PSG7, PSG8, PSG9, PTCHD1, PTGDR,
PTGER3, PTGFR, PTPN5, PTPRN2, PTPRR, PUS3, RAB3C, RAI2, RALYL, RARRES2, RASAL3, RASL10A, RAX, RBP4, RCAN2, RELN, RFX4, RGMA, RIMS1, RIPPLY2, RNF150, ROBO1, RORB, RPS6KA2, RRAGD,
RSPO2, RSPO3, RTN1, RYR2, RYR3, SALL2, SATB2, SCG3, SCN8A, SCNN1G, SCRT1, SDK1, SERTM1, SEZ6L, SFRP4, SH3GL2, SIM2, SIRPB1, SIRPG, SIX1, SIX6, SLAIN1, SLC1A1, SLC1A2, SLC24A3,
SLC27A2, SLC34A2, SLC35D3, SLC35F1, SLC35F4, SLC4A10, SLC5A1, SLC5A7, SLC7A14, SNAP91, SNTB1, SNTG1, SNTG2, SOHLH2, SORCS1, SOWAHA, SOWAHB, SOX17, SOX3, SPATA19, SPECC1, SPHKAP, SPON1, SRD5A2, SRRM4,
SRSF12, SSTR1, STK32A, STK33, STXBP5L, STXBP6, SUSD4, SUSD5, SV2C, SYBU, SYCP1, SYN2, SYNPR, SYT10, TAC1, TACR1, TACR3, TAS2R40, TBC1D1, TCF24, TFAP2D, TMEFF2, TMEM132C, TMEM132D, TMEM163,
TMEM170B, TMEM174, TMEM176A, TMEM176B, TMEM229A, TMEM233, TMEM26, TNFRSF9, TOX2, TPM3, TRIM67, TRPA1, TRPC3, TTC29, TTPA, TTYH1, UCHL1, UCN3, UGT3A1, UGT3A2, UNC5C, UNC5D, UNC80, USP44, VAT1L,
VIPR2, VSX1, VWC2, WDR72, WIF1, WIPF1, WNT2, ZFPM2, ZIC3, ZIC5, ZNF804A, ZSWIM5
